Relations of Homo sapiens KCNK10 in curated interaction databases, through Pathway Commons

KCNK10 interacts with PPP1CA (IntAct/BioGRID) [PMID 19389623].